Organism: Homo sapiens
Source: Harmonizome dataset COMPARTMENTS Text-mining Protein Localization Evidence Scores
Set type: cellular component
Association: protein-cellular component associations from automated text-mining of biomedical literature
Measurement: association by text-mining

Genes (21):
ATN1 NLRX1 CHDH HMGA2 UGDH DNAH8 NMS TSPO MIP XDH CHKA GLUL SLC11A2 RAB1A AQP1 NDUFAB1 CALM3 CALM1 CALM2 OGDH GUSB

Gene set: bacteroid-containing symbiosome
A symbiosome containing any of various structurally modified bacteria, such as those occurring on the root nodules of leguminous plants. (Gene Ontology, GO_0043660)
